# FOXI1

Organism: Homo sapiens
Source: Harmonizome dataset JASPAR Predicted Human Transcription Factor Targets 2025
Set type: transcription factor
Association: target gene-transcription factor associations predicted using known transcription factor binding site motifs
Measurement: association by computational motif search

forkhead box I1. This gene belongs to the forkhead family of transcription factors which is characterized by a distinct forkhead domain. The specific function of this gene has not yet been determined; however, it is possible that this gene plays an important role in the development of the cochlea and vestibulum, as well as embryogenesis. Mutations in this gene may be associated with the common cavity phenotype. Two transcript variants encoding different isoforms have been found for this gene. [provided by RefSeq, Jul 2008] (NCBI Entrez Gene Database, 2299)

Genes (2500):
H4C15, H3C7, TCEAL6, TMEM225B, PTP4A1, SPATA17, ADH7, GSTO1, ACVR1B, ZIM3, ZBTB10, DSPP, CLEC1B, VAPB, KIAA0408, VTA1, ASB4, BUB1B-PAK6, CENPVL1, OR5M1, ATXN1L, SCN3A, PCDHGA5, MSTN, UFL1,
CP, H2BC4, CDH19, ASAH2, BCHE, NMUR2, TLR1, PAX5, CD2, GPATCH2, EYS, OR5V1, RGS21, USP30, IFIT1B, ZNF705A, SDR42E2, SYNPO2, SEPTIN7, NMI, CUL1, ACSL5, TTC21B, NCKAP5, DUT,
CDC73, F9, PNISR, GALP, BPNT1, IFNA7, IFNA16, SH3BGRL2, NIPSNAP3A, KLHL4, CUBN, MBL2, CSNK2A2IP, DECR1, SERPINE3, SULT1C4, ICOS, PMEL, MAGOHB, CRIPTO3, HEATR1, LINC02762, SMARCA2, EVI5, PABIR3,
KRTAP11-1, TBP, MAN2A2, SUPT20HL2, OR5D14, ANKRD55, CSN1S1, MAGED1, PCDHA2, AMY2B, EPHB1, TSHB, CASD1, MS4A12, TRIM64, CEP15, OR4B1, BMPER, SH3RF2, DEFA4, ZC2HC1B, CYP7A1, SPNS1, POU5F1B, EIPR1,
FMC1-LUC7L2, LUM, PDE8B, NOX3, TAAR6, TAS2R40, DBF4, A1CF, METAP2, IFNA10, CBLN2, OR8H3, FGB, KCTD18, CNGB3, FAM204A, CTSV, RBAK-RBAKDN, ZNF674, MMP12, TVP23C-CDRT4, MRAS, TJAP1, ABCB1, ZNF217,
ANXA10, SUMO4, TRMT9B, PDE4D, STEAP2, STARD5, POLG2, ST18, IDS, ASB17, EED, C1QTNF7, HRNR, TANK, LY6S-AS1, S100PBP, SLC19A1, CDRT15L2, CALM1, ATP5PB, TAS2R19, SH3BGRL, SSX2B, NUDT19, RORA,
PLCD4, NDNF, ALG10B, RNASE7, IFI16, GULP1, NUDT13, CPNE1, HVCN1, KLF17, ATAD2, CT83, IFNA21, TOR1AIP1, MYPN, ZNF3, OR4P4, FABP9, ZNF532, RPP30, OR2L13, VN1R1, OR10A7, TMEM41B, SELE,
SLC71A1, CCR5AS, FETUB, RPL27, NPVF, GPRC6A, CHTOP, GNPDA1, S100A9, PEX5, PRIMPOL, RGS18, PRRT1, DUSP11, SLC17A4, EEF1B2, NDUFS1, ZPBP, TTC23L, OR2A7, ANGPTL1, SPX, GIMAP6, OR4D11, HEPACAM2,
KRTAP9-6, CLEC2A, CATSPERB, STX19, DHRS7, ADAMTS13, KRTAP2-3, BTN3A3, SSR3, LPAR4, PCDHA8, NMBR, RIPOR2, ATAT1, HTR3E, OR11H7, SEMG2, AGTR2, ASDURF, SEL1L, FBN2, PNKD, GNAT3, ST6GALNAC3, SPDYA,
TSPAN7, COL28A1, ZMYND11, KRTAP19-1, ANTXR2, OR4A15, HLA-B, GRXCR2, GUCY2F, OR5T3, TDRD3, RNASE3, CR2, TAX1BP1, PLRG1, PCDHA10, MYH8, DNPEP, TIFA, LRP12, RGS1, SYTL5, ARMCX5-GPRASP2, OR5B3, KCTD3,
NHLH2, VEPH1, EXOC1, KLRC4, CPAMD8, SERPINI2, OR2T7, HADH, SNX12, OR2F2, KDM2B, OR5H2, GPR63, GSTA2, OR5AK2, SLC16A4, HLA-DOA, CFAP47, SLCO1C1, OR8K5, GATB, KRTAP9-8, BAAT, CTNNB1, OR4A47,
AGXT, OR4N4, OR4N4C, GALNT5, CD3E, PTGER2, LACC1, PSKH2, FKBP7, MRPL37, SLC25A46, FHIP2B, RAPGEF4, TMEM165, KCNJ1, NUTM2G, FASTKD3, SLC25A40, GAPT, HDAC8, OPN3, TRUB1, REXO2, OR2M3, CCL23,
ATP13A5, MYCT1, TMEM260, PARP9, LDLR, FSHB, KDM5D, HOXB8, PITRM1, SMIM9, TENT2, PIK3CA, HYLS1, ADD3, NCBP1, WTAP, TSTD2, PCDHGA10, TLR6, PNLIPRP3, ZNF283, ANGPTL7, SLAMF7, GLOD5, KRTAP9-4,
TPD52L3, BLOC1S4, OR4K14, MUC15, OR13C4, NDUFA5, BRPF3, LMO3, SLC13A1, CTR9, KRTAP20-2, CLEC4E, EXOSC9, FAM177B, BRDT, DEFB125, ATL1, OOSP1, PDSS2, FAM162A, TOGARAM2, NMRAL1, GJB3, REG4, GFRAL,
STAT1, TOX4, RBMXL2, LTV1, REPIN1, OPN1MW3, OR8H2, TLCD5, STRIT1, BRS3, VSNL1, RALGAPA1, POLR1B, MPZ, SRY, CCDC125, BET1, GRM3, SUGCT, COBLL1, CKMT1A, CKMT1B, PPP1R16B, ARL6IP5, MNDA,
FMO1, TUBB6, TSACC, CNOT10, MAPK8, SPON1, SCN1A, FAM156A, TNIP3, KCMF1, KRTAP5-11, DNAH8, DGKB, OVCH2, FILIP1, METTL17, ERI3, ADRM1, ACACB, DNAH6, UBE2Z, ITM2C, PLPP6, PIKFYVE, TTC5,
ACSM6, H3-3A, SPRR4, IRGM, PPP4R4, RASL12, KRTAP5-7, FOLR3, IL3RA, INTS2, ZSWIM4, CXCL5, ARHGEF10, SPRY3, GC, CCDC190, CLDN18, REEP3, ZNF233, ANKRD12, NCAPG, DDX5, NDRG1, INMT, CYP4A22,
AGFG1, PHF8, TAFA2, OR4K13, H2AC11, ARID5B, CDK1, NXPE1, FDCSP, KLHL41, HEATR9, GPR65, CEP63, KLK14, LRRK2, TGDS, LSAMP, CXXC4, KRTAP9-2, ABCA6, EHBP1, ZNF397, KRT1, GLMN, TMEM258,
FEN1, CLVS1, FRMD6, LGMN, IFNG, OR2W1, UGT2B7, SUCO, CAPZA2, UGT3A1, HECTD2, TET2, PTPMT1, TMEM207, KRTAP9-9, INSIG1, SLC38A3, JARID2, KLRK1, FYCO1, MMP26, CLEC4G, SWT1, FAM174B, TPO,
PCDHB9, KCNRG, SMIM17, PHC3, CD36, YIPF6, FAM47E-STBD1, ANKRD44, MAPRE2, UQCRHL, TTF2, PRSS58, TCEANC, ACVR2A, PRKG2, USP45, FYB2, RIMKLB, CALCR, CFLAR, STK24, ABHD12B, OR4F29, OR4F21, OR4F16,
BAZ2A, OCLN, NLGN4Y, EPN2, SERPINA9, SULF2, SULT1E1, DDR1, SLC2A12, CCT2, NUPR1, SPANXN3, TAS2R16, MAP1B, AGO3, MAGEA9, PCDHGB7, OR6C75, WAS, ABCA9, EPCIP, CAPNS1, MRNIP, STOML3, RAD52,
EHHADH, EPG5, MRPL47, NDUFB5, OR1R1, FAM25G, OR5T2, WDR36, NCK2, DMRTA1, PCDHA6, OR8U1, EPC1, MAGEA8, RAB9B, KRTAP13-1, FMO4, PYDC5, SLITRK6, SETD9, TAS2R8, ENAM, GPR45, CDKN1B, KIT,
ERGIC2, TTLL3, PHOX2B, SAMD3, TMEM200A, UTP4, IKZF3, SPMIP2, UGT2A1, IL26, TOP2A, IFNA1, KRTAP4-6, SNURF, NOX4, TTC36, MRPL30, TLR7, NARS2, THYN1, ACAD8, TRIM59, HSF2, PMPCB, OR2G6,
TSPAN6, PPP1R3A, WWTR1, CYLC1, PLN, SEMA3C, RSRC1, STYK1, TYW5, NT5C1B-RDH14, TINAG, KRTAP2-2, LTBP1, MAZ, PPP3CA, STK31, BHMT2, SPRR2E, MAGED2, UGT2B28, LHX9, MBD3L5, TPD52L1, FAM114A2, MFAP3,
ZFX, JAM3, RNF43, SLC11A1, YPEL1, KCNJ8, KRT10, SP140, OR2M2, IMMP2L, PTHLH, KLRC4-KLRK1, RTP5, BRIP1, XIAP, PDE7B, OR5A2, CRB1, POLR3E, ABLIM3, CRADD, FBXL22, SPDYE18, PRNP, LARP7,
TNKS2, RNASE2, AASDHPPT, OR2L3, UBAP1L, TBC1D22A, SNCAIP, TAS2R20, ZNF883, JPH2, TTBK1, CROCC, TM9SF4, SLCO1B1, ALPK1, DORIP1, OR8J1, MARCKS, OR56A5, ZBED6, ZC3H11A, KIF5A, KLHL9, OR6C3, SMIM8,
GZMA, SGPP2, KIR2DS2, ZNF610, RPAIN, CSTPP1, OR2T12, FABP4, EXTL3, HLA-DQB2, ARHGAP15, GLRX5, NPIPB7, NSRP1, UTRN, DTNA, FAM114A1, LOC105378220, ZNF391, SCLT1, SRD5A3, ADA2, CFAP300, TMPRSS11D, ZBTB38,
PNRC1, OR14C36, OR6K3, GNE, TSC22D2, TOR3A, ZNG1E, DCAF8L2, RADX, CRYAB, IGSF23, SMR3B, TYRP1, CILK1, HLF, TRIM23, EBLN1, FNDC3A, CDK8, SLITRK5, NDUFAB1, SERPINB5, HIGD2A, NAGK, OR7D4,
UST, KLF8, GARIN6, SOS1, PDS5B, FGF12, PSMA5, KANSL1, SMIM30, CD84, TSPAN19, LRRIQ1, AKNA, CA3, SGK3, FKBP1C, ATP7A, PGK1, TMEM182, SLC10A4, SLC67A2, RHOJ, KRTAP5-2, IFNA4, IFNA17,
POPDC2, GNAO1, ASNS, SERPINB10, UBE2B, CDKL3, PDE1A, USP20, CD69, LYPD5, HMGCS2, FIS1, HEATR6, RHBDD1, MIER3, MMP7, SPANXA2, FCRL4, AGR2, RAB27B, PPIAL4E, H2AC20, SLC9C1, TMPRSS11A, KRABD4,
ITGBL1, CHAC2, KBTBD3, DEFB113, C1QTNF9B, OR6P1, HIGD1B, TSLP, B3GLCT, ADAM18, ASB14, TRIP4, PCLAF, PDE6C, MCMDC2, MAP4K2, ZNF670, HMGN3, GLYAT, MMAA, CEP55, CLDN2, GTF2I, PRR23D2, MICAL1,
TRIM51G, GUCY2C, ABCB11, TRIM54, HSPB3, PAK4, MGST1, ACTBL2, ZNF483, EXOC6, MMS22L, NPRL3, KRTAP3-3, CCR3, NCSTN, ZNG1F, HEATR5B, NRAS, CUL4A, CLDN10, PKIA, OR5AR1, GJA1, NREP, RDM1,
MEF2C, ZFP42, IGSF1, NPIPB11, SPDL1, HTN3, MRPL10, LRRC46, GJA9, GCA, OR5K2, IFT54, PHF20L1, JPT1, MAP9, PBLD, OPRM1, POSTN, TMEM71, SYT9, IFTAP, LRRC4C, TMEM94, TIA1, SCGB1C2,
TRIM6-TRIM34, CDH11, GDI2, ROBO2, SPANXB1, KRTAP9-7, ZNF488, RAI14, DMTF1, TIGAR, OR12D1, HEXB, OR4C12, LYPLAL1, TRAK2, SLC39A6, AGAP9, SUFU, CCDC82, JRKL, PKHD1, TMC3, RAD23B, ACOD1, GLYATL1,
EIF3C, CLNS1A, KCNK16, TCP11, BZW1, EIF1AY, TCP11X2, SCGB1D2, CD300LD, OMD, MS4A3, INF2, PSMD1, LXN, TAFA1, SELPLG, TMT1A, CLASP1, SSU72L5, SULF1, OR11G2, OR7G1, SPEF1, MAPK6, DEFB132,
ZNF577, KRT20, HINT3, ACOX3, IL24, PSMA7, OR5AN1, MC5R, CCDC86, ZNF589, SMIM36, PIK3C2G, RPS15A, TLL1, LIX1, OR2T33, PCDHGB2, RTP1, ATP6V1G1, ZNF562, LARP1B, TRIM51, GFI1B, DNAAF4, FGG,
NPNT, RHPN1, TAF13, AQP9, NCAM1, MCUB, THBS2, TM4SF1, GSTCD, COL17A1, MYOM1, SF3B1, PCDHA9, DCTN6, COASY, ZNF484, CLCN3, PAX9, SLFN12, EID1, CFH, MAT2B, ENPP5, LRRN3, KCNK2,
GID4, NUDCD1, ATPAF2, WASHC4, PSMB6, KRTAP10-7, OR2T6, TMPO, STATH, OR8U3, SLC1A7, OR1D2, CCL13, TRIQK, TMPRSS11F, MKRN3, DNAJC5B, PCDHA7, POC5, RNF141, FCRL1, A4GNT, STMN2, TRAPPC3L, DIDO1,
SRP14, ARHGAP11A-SCG5, CPB2, SMIM19, NUDT15, CD53, ALG1L2, DDX53, PLEKHG1, SLF1, P2RY14, C2CD4A, TCP11L1, DNAJC15, DNALI1, BMX, PYHIN1, ZNF35, EXO5, KRT7, MINDY3, GPR55, WBP2NL, AIFM2, BROX,
DNTT, ANKRD22, CYP2E1, MASTL, KCNE2, OAT, ARHGEF6, CSAG2, EIF2D, CEACAM6, FSTL5, COLEC11, SNRPB, CRIPT, CCNT2, COL4A2, ECM2, NKTR, SLC35G1, MAP1LC3C, ERCC4, NUDT11, MYCBP, QDPR, TARBP2,
DNAH17, SSB, SLC16A9, STAU2, HADHB, CSF2RA, HAO1, AWAT2, LOXL2, SPAG8, DIPK1A, HSPA9, RTL3, SOX4, CAMK1G, GTF2H1, TCHP, HPS5, MXRA8, CYSLTR2, PGAP1, GIMAP1, GIMAP1-GIMAP5, CNOT6, TRDN,
ITGB4, NKAPD1, EFHC1, PAQR8, CFAP119, GLB1L3, GLYATL3, TMEM98, ARRDC2, EXOSC2, ABCA8, TCEANC2, LHFPL5, ZNF518A, RICTOR, BIK, ADPRH, FDFT1, KIF14, IMPG1, NOTCH2, AMPD2, ABI3BP, TIMM9, KIAA0586,
FIRRM, TGFB2, ASF1A, SIN3B, SMIM31, ADARB1, NT5M, TKFC, BPIFB4, MED23, ENPP3, TOPBP1, ADAM28, ANXA1, SPACA1, ZSCAN5A, GKN2, HOXC12, PLA2G2A, CCDC43, DEF8, CDKAL1, LRRTM4, H2BC15, DNAJB11,
DTHD1, ARHGAP12, DNAAF1, OR10J1, HMGCR, OBI1, MRPL49, CFC1B, FAU, BPIFB1, CITED2, KRTAP9-3, XPO7, ZDHHC2, THBS1, MC3R, WFDC11, TCHHL1, ZNF710, MOB4, GLT1D1, CARD6, PRKAR2B, KRTAP19-4, UNC119B,
MPG, DDX3X, AP1AR, H3-5, ZNF410, FNDC9, STXBP3, EMP1, GORASP2, MLNR, B4GALT3, CXCL8, ACMSD, BASP1, MPV17, CDC14A, SPRR1B, SPANXN4, SLC30A10, FTSJ1, ENTHD1, DNASE2B, FGF10, OVOL2, OCRL,
HLA-DRB5, TRNP1, NLGN4X, TNPO1, WWOX, MS4A2, APELA, TMEM62, MSR1, CPA2, UBL7, DEFB115, THEM5, TRIM44, OR5B12, MTF2, TERB2, SELENOV, RSAD2, AARS2, SERTAD4, IDO2, KCNN4, CLRN1, OR5M11,
TMEM14B, RHBDL2, ICE1, P2RY10, CUTC, GOLGA4, IL17F, OR5M3, UBN1, PERP, SMARCAD1, PHAX, HSPA4L, NOX1, APPBP2, LCA5, VIM, ZAR1, DHX40, UBQLN2, ARL6, MRGPRX2, C1S, RGL4, PCDHA5,
CALCRL, TMEM107, PNLDC1, DEGS1, NUP133, DRC8, CASQ2, OR10J5, SLPI, STEEP1, MRO, S100A13, RPS27L, POLR3G, CWC27, MMP8, PCDHB7, BTC, CDV3, GNRH2, EXO1, RNF185, FNDC3B, PLAC8, FBXL4,
OR51L1, ZNF451, PECAM1, COLEC12, BSCL2, PLIN2, PPP1R42, ARL14EP, KLRC2, FLAD1, SLCO1B3-SLCO1B7, GLRX2, DDX39B, SPATA16, KIFBP, ATAD1, DHTKD1, NDUFV1, OPALIN, STAB2, PLXDC2, BCAS1, GPNMB, CD47, PNPLA7,
FAM47C, ABCC9, HNF1A, TXLNB, DNAJC16, RFX3, ZBTB40, CASP9, TRPS1, CDX4, HERC2, MDM2, KRTAP1-5, NIPAL2, SNX13, ZNF85, DEFB1, CENPC, GJE1, MPP4, MAML2, CMSS1, BICC1, RXFP1, MIS18BP1,
APOL5, CRCT1, COPRS, PAICS, SEMA3A, SVIP, OR12D2, ZMAT4, AKAP6, KIAA0232, PPP2R5B, CNOT2, ERLN, TFAP4, KRTAP10-11, CXCR6, SECISBP2L, MBNL2, TIGD2, FAM13A, TMEM272, SAMSN1, DYDC1, H2AC14, SLC16A11,
LIPN, OR5B17, SLC19A3, ADAD1, LILRB1, MED28, C3, SLC22A1, SMIM14, RLN1, RLN2, SIAH1, VANGL1, CTBS, MSH2, DAPP1, NUBP2, PRRG4, TCEAL4, SPINK13, GRAMD2B, ZNF136, GCG, PCDHA11, OR10G7,
NRP2, MROH9, OR2H2, MACIR, SLC17A8, MRLN, NAE1, GALNT3, TRIB3, DIRAS3, CRISP3, MYT1L, RUBCN, EXT1, TCTN2, OR5H1, UGT2B15, GOLGA1, LELP1, AKR1C1, BPY2C, KIR3DL1, SFTPA2, TBC1D3I, LUC7L2,
HSFX3, IFNA13, MAIP1, MARVELD2, YIF1B, ZNF24, KRTAP20-3, MYL1, FMN1, CABCOCO1, SCML4, GPD1L, PPT2, PFKM, POLR3F, MYH15, TYRO3, CYP4Z1, FAM3B, RB1CC1, OR3A2, OGFOD2, CBL, TUBGCP5, SLC61A1,
MTNR1B, KIF6, ZNF613, OR51M1, SPRR2D, ERC1, MYLK4, GBA3, ARHGEF26, FAM186A, OR7A5, PPRC1, OR7C1, DUS2, SOCS5, ZNF546, MBTPS2, DRC7, AGPS, PPIAL4A, PPIAL4C, DIPK1B, KRTAP19-5, TMEM141, OR4C13,
CD5, AOAH, GSTA1, CSNK2B, NXPE4, SPANXN1, FEM1C, IL17RD, TFEC, CCL19, RNF138, PWWP3A, BDNF, UBE2U, KRTAP20-4, FGFBP1, RAB29, OR8J3, DUS4L, ANKRD49, CASP2, OR4C6, MRE11, CENPN, H4C7,
AGPAT4, FIG4, SLC9A9, CALU, NIPAL3, HELB, HOMEZ, IL17D, GPA33, C1D, OR10A5, OR5D18, FBXW10, OSGEP, WASH8P, CTSC, PRDX5, NRM, XAGE2, MAGEB5, CARD8, AGPAT5, KIR2DS4, IL10RB, SMARCC1,
PDCD6IP, CFI, TRIM77, OR11H1, OR11H12, SCN8A, THEMIS, FCRL5, CSRP3, NTS, NECTIN3, KCNC2, ETV4, LRR1, KCNJ13, NBPF12, TFAP2D, GHR, SMIM10, ARHGAP11A, OR52N4, CLDN20, LAMP5, BMP2, GIMAP2,
SLC35A1, SPICP3, LRRC28, PDHA2, WDR75, OR4E2, FCGR1A, LCE1C, PLEKHG7, TMEM236, IFT88, MAGED4, MST1R, GYS2, FBXO28, KCTD11, ABCE1, SLC1A4, CCDC186, OR2T35, NAALAD2, CCDC181, HLA-DRB1, RESF1, NIPAL1,
MS4A10, TIPARP, LIN52, C1QTNF9, TRIM16, CPA6, OR5H15, IFI44, C1QBP, CDH18, ERICH2, COPG1, TLR10, SCG2, WDR41, DCLRE1B, ZNF333, PLEKHA8, CHRNA6, LYZ, EEF2, ATP6V0A4, INSL5, POC1B-GALNT4, CCDC14,
FGFBP2, NUP107, ANKUB1, STK35, TNFSF15, ZNF138, CFAP20DC, CD200, POM121, PRKRIP1, SNTN, OR5W2, VPS13A, MUC19, PCDHB4, PTPRC, PLIN1, SCYGR8, OR51I2, SRPRB, USP53, DDIAS, ENO4, PACRG, ABCA10,
OR1L6, DDX49, LEKR1, CRTAP, RPS6KC1, PDPK1, SPINK7, RAB9A, PLA2G4B, NFIL3, SCYGR2, CTSK, MAPK7, HERPUD2, NAA50, OR9A2, ATP6V1A, GRINA, ERICH3, OR10G8, ZNF551, PABPC5, PPDPFL, CRNKL1, FAM170B,
CNTN5, GPHB5, TGM3, TTPAL, MYC, SLFNL1, RAB26, ODAM, ACKR4, BARD1, KLHL20, CHPT1, TNK1, EQTN, RTCA, GAPDHS, RHCE, CHRNA1, SATL1, PREX2, ARHGAP29, ADAM20, ZNF711, GSTM5, VPS41,
ZSWIM8, APOBEC1, RNF150, OTOP3, MECP2, PALM, STARD6, OR5D3, PATL2, B2M, NUSAP1, IZUMO1, PCSK2, RBPJL, H2BC21, ZNF548, CDC7, CCDC81, DDX59-AS1, SLC71A2, LSM6, MRGPRX1, ZNF550, VAMP8, CFAP20,
GGCX, ECT2L, YPEL5, MTUS1, CCR5, TMEM209, PHC1, CCDC198, RASA2, OR2M4, ARRDC4, WASHC3, OR7E24, UNC13B, CHD8, KIFC1, TPCN2, CASP10, OR13F1, OR51B6, PM20D2, BEX3, RBM47, CD4, PHRF1,
PI3, CTAGE8, CTAGE15, CAV1, SLC9B2, APOL3, ZNF564, HINFP, GANC, SINHCAF, DHX38, SNTG1, SPTLC3, TCN1, TRIM24, COPA, OR2T5, LLPH, CXCR1, OR2A5, CPA4, XXYLT1, IRF2-DT, ZNF331, NSUN3,
GXYLT1, ZGRF1, ZBTB20, RIMS1, LRRC37A3, CEACAM21, ANKRD18A, DYTN, CHRFAM7A, MID2, DPY19L3, ABCB4, SGMS2, ORAI1, RASGRP1, MAP3K19, SCPEP1, CHL1, SCAF1, UNC5B, GGPS1, EVC2, OR2B6, ALS2, ZNF200,
FCRLB, COMMD3-BMI1, LARS1, TCF7L2, KLHL8, CHML, ZNF793, RUNDC3B, CHMP2B, TRIM22, ASCL3, ALDH8A1, LCOR, MRPS30, LUZP2, ESS2, DGCR6L, TREML2, PCDHGA2, CCNT1, PCDHGB5, FUT8, PPP1R12B, OIT3, ZC3HC1,
ZNF212, TBC1D7, CDY1, CDY2A, ITFG1, LACTB2, COL5A2, HTR3C, LYG1, AMELX, H2AJ, PRKD1, OR2M5, B3GNT2, SCYGR3, KIR3DL2, PTPRF, DLGAP4, DOK1, IL33R, OR51I1, IL18R1, FBXO45, IRF1, OR9G9,
HTATSF1, DNAJC28, TXNDC12, KIF27, TAAR2, HOXD11, MAT1A, HLA-DOB, SKAP1, CCPG1, CYYR1, PIERCE2, HSD17B13, ARNT2, RNF148, KCNK10, PSEN2, FASLG, NUTM2F, LRCH1, MGAT4C, EDA, AK9, EIF3F, NR2F1,
MBD3L2, IGFL4, ATP11A, CCNB1IP1, PCDHB14, FAM124A, NSF, TMEM50A, ANKRD37, TMPRSS13, ZNF567, ANKRD45, ZNF614, MT1HL1, RSRP1, KAT14, CCNP, TYMS, OR8H1, NUTM2B, NUTM2A, ACADM, PPIAP39, CENPO, PTRHD1,
ERCC8, BCAS2, NDUFAF2, ARHGEF38, CYLC2, TRIM55, CD83, RDH16, LCE1D, ZNF852, SLC2A2, MAP2K5, SPAG11B, DSG4, CSRP1, IMPG2, OR5B2, P2RY13, CIRBP, CD19, NOP16, MECR, NMS, OR13C8, APEX1,
MAPKAP1, OR6C74, SNX10, SMIM10L2B, KLF11, KDM3A, BRD2, KRT39, OR1J4, ELP2, NUMA1, LRTOMT, LRRC51, RAD54B, PAGE2B, NT5E, GPHN, MLANA, DNAJB6, KRTDAP, OR4L1, ZZZ3, POLD1, H2AL3, AGAP6,
PAGE2, JCAD, OTOR, FAM167A, USP21, TLE2, ASIC3, SH2D1B, OR2AK2, SLC7A3, PPP1R9A, TMPRSS11B, KLRD1, NPIPB8, ACOT6, LINC02210-CRHR1, SNRNP48, SSU72L3, SEC24D, DYNC1I2, FCRL6, PPIB, BPY2B, DYNC2LI1, ABHD5,
BPY2, N4BP2, MTMR2, ANKRD20A1, LIPF, PCNP, ATP1B2, IPO13, RNF207, LANCL3, KBTBD12, LDAF1, SPPL2A, ITGA1, PELO, STIM2, CDK14, ST3GAL3, CGN, NEIL2, FBXO40, PTRH2, SLC7A9, SCN2A, NPIPB3,
NPIPB4, KRT33B, POU2AF2, XRCC4, CEP295NL, ZNF366, SPATA32, TMEM45A, CASR, CD1C, TAS1R1, AARD, CRYGS, B3GALT2, OR10AG1, HTR1A, SH3BP5L, RBPJ, OXSM, SPINT2, PIP4P2, AASDH, MPP2, CUL5, MED20,
TM2D3, OR2B2, PTOV1, STING1, LNX2, NCAN, STAC, DTX1, PEX19, DPH5, CC2D2B, IRAK1BP1, TBC1D12, MSRB2, PLPPR3, PDE6G, CDKN2C, RNF183, CYP2D7, SESN1, HAS3, VAMP4, CEP57L1, SEMA6A, SLC36A3,
CLCN5, ARAF, TRAPPC1, CNTROB, GSG1, ZBTB3, ADAMDEC1, TTK, LYAR, ATP6V0B, LAMB3, XRCC1, USO1, FPGT-TNNI3K, EPCAM, OSMR, ZNF502, TAB2, MIA, MIGA1, GAS2L3, MESP2, PFN2, RRAGB, ZNF473,
ARL2, CDRT4, DEPTOR, SYNPR, BMERB1, RAC2, RNASE8, SMPD2, DLX6, CEP44, ZFYVE16, BMP5, CENPQ, PLP1, NDUFS4, OR2L5, MMUT, PLPPR2, GRB7, ELP4, IMMP1L, TEDC2, TMEM140, LYRM1, CAPZA3,
KRTAP21-2, MED31, ANGPTL3, MAGEC3, PLCZ1, MINDY1, PRUNE1, STRC, GZF1, TOM1, OR4C3, ADAM10, PPY, STAG2, RPL37, PCDHB11, INVS, TATDN3, PCDHA3, SF3B4, LAMB4, FGA, FGF13, APOA2, OVGP1,
RMND5B, TMLHE, SP140L, RNF128, RBM12B, TMEM52B, MEF2A, CCDC127, CEBPZOS, PLPPR5, PARD3, METTL22, MAGEH1, RND3, TMX4, HSFY2, EIF3B, SNX8, ATP8A1, NBPF19, NAB1, USP7, DEPP1, MDFIC2, IGSF9,
HCAR3, KCNMB3, CASP1, OR2A42, CD9, ITPRID1, WDR26, RPGRIP1L, PLEKHN1, ATRX, SESN2, ST8SIA1, NEMF, CPSF6, PRPS1L1, NISCH, SAA2, LRRN4CL, INPP1, TRAM1L1, ZNF34, KRTAP22-2, SYT4, ZNF791, GPR137B,
PCDHB5, KIFAP3, EMILIN2, BTNL8, RPL21, PALS2, KRTAP3-2, MT2A, AP1M1, GPR82, RRH, PRKACB, FUZ, OR13A1, AFF1, NEDD9, TK1, OR51A4, AFMID, SEC23A, WBP2, IGHMBP2, MRPL21, PCDHB10, MAN1C1,
KLF6, KIF20B, FASTKD4, TES, TAS2R30, CREB3L4, CARMIL1, PPP1R15A, ELMOD2, CORO7-PAM16, OR56A1, FUT4, OR11H4, PIWIL4, PRORP, NDUFS6, NPIPB12, TEX30, RASSF8, ZNF560, AIG1, ODAD2, OR1S1, GLMP, ALKBH8,
DCAF8, PCDHGB6, FAM81B, RAB12, PHF13, DOK2, NGLY1, UTS2, PDIK1L, SPRYD3, LY6S, TRAPPC12, NCKAP1L, ANKS4B, EFCAB7, LRRFIP2, OSTF1, NMRK1, OCM2, GLRA2, NOL6, CD163, GLYCTK, OR4F6, LMNTD1,
KIAA0040, GALR1, TGFBRAP1, SART1, RXFP2, LIPI, GPATCH11, TIRAP, MSMO1, HNRNPA3, ERICH6B, MCTP2, TRPM3, SUCLA2, CCDC149, CHUK, RFPL4AL1, RFPL4A, HHIP, LRRC49, TRIM26, OR4N2, C4BPA, MSANTD3-TMEFF1, SAV1,
CCDC175, ACSM3, HSD17B4, HSFX1, TGM1, YY1, SLC5A2, FXR1, SLC8A1, SNAI2, VSIG4, OR2B8, DDRGK1, P2RY12, NPBWR1, KRTAP4-5, DEGS2, CDYL, OR5L1, LACTBL1, GPR146, PSMD14, AFTPH, TRPC5OS, XCL1,
NOTO, SRSF1, TCEAL9, RBP4, DEFB105B, TNFSF10, TPRN, EMB, RBM19, OR4D2, NBPF1, PM20D1, GLRA1, GNAZ, XDH, ANGPT2, SERTM2, GUCA1ANB-GUCA1A, DPT, HYI, ARHGAP11B, ESPNL, FRG2B, ZNF154, FRG2,
PAPOLG, EPHA3, DMD, MOGAT3, GMPS, ITPR1, OR4Q2, SMC3, TRPC1, MTUS2, CDC42SE2, TUBGCP3, RAB6D, GPR21, ZNF19, LIFR, FAM161A, CA7, USP17L10, ST20-MTHFS, OR51F1, DPP3, POP7, SERPINA2, ZNF782,
OR4C15, TASP1, OR10H5, GLYATL1B, POLR3B, CTNNA2, PRKG1, PTPN2, ZNF43, BNIP1, SNRPG, WDPCP, RPS3, F2RL2, PLA2G4A, DENND2B, BACC1, SIAH3, TPGS1, GALNT15, ARHGEF7, TCP11L2, CAPN12, FZD1, CGGBP1,
COQ10B, GSN, IGBP1, KBTBD8, OR5P2, LIN7C, RNLS, CLU, CDC50A, CERCAM, PDYN, ARMC8, TBC1D19, SDC2, CAPNS2, CACNA1E, SPACDR, OR2AP1, DCSTAMP, FPR2, SNX2, UNC13C, CYP8B1, DYNLT3, ACP4,
GAGE10, RPS3A, LCN15, ARL13A, SDE2, BLNK, DZIP3, CIP2A, HABP2, COL22A1, ABCD3, MED12L, CHGA, SETDB1, MPEG1, EVC, LDB2, HOXA6, CTSS, ZIC1, ZNF644, LRGUK, GABRR3, DSCAM, ETV1,
UXT, GDAP2, WDR3, DISC1, MMP9, DNASE1L3, HLA-DQA2, PSMB1, MAB21L1, WDR74, CASC3, FKBP3, DRC2, PTGES2, TRIM64B, ZNF23, IQCN, OR5AU1, DEFB116, SS18L2, CPQ, GSTM1, DEFB103A, SPANXN2, PHYHD1,
PRR15, MEP1B, CENPH, CA1, XCL2, ZCCHC13, CAPN7, COPS3, R3HCC1L, ZNF737, SPAG6, PHB2, CCKAR, GBP6, XCR1, BOD1L1, COMMD4, A2M, ZMYND8, ELF3, PCDH10, GCC2, BRINP2, ATXN7L1, PDE6H,
COX4I1, ZNF396, TMEM108, SLC39A10, CASP5, CDH26, CALHM6, CD38, UBE2W, TUBB8, ARFGAP2, ZC2HC1A, SLC6A16, TRRAP, ZNF485, HRCT1, DEFB109B, MARCHF2, GOLT1A, TMEM63C, OR4F3, KCNN2, SLC14A2, TBC1D8, CNOT11,
COX18, MTFR1, TMC1, CIITA, NME7, BLZF1, CTRC, RBL1, RCAN3, RTRAF, LECT2, OR6C65, CDK6, CCDC62, E4F1, SLC2A3, CCL18, OSTC, COL21A1, GOLGA6L10, HMGN5, PTPN22, ZNF479, GIGYF2, SOAT1,
TMCO2, SRP54, TMEM64, NECAB1, TRMT2B, ASB12, BTLA, CD96, PEX26, OR10T2, MED25, SQOR, RAB40AL, LPO, LRRC63, SCARB2, ARHGAP4, DEUP1, H3Y2, TECPR1, ASB11, ANTXR1, LDLRAD4, WDR89, CCDC18,
TEK, S1PR1, DUSP5, KRTAP29-1, C5AR2, OR52K1, HCRT, PARP16, KRTAP27-1, PYDC1, AHSA1, CTSA, TEX12, ATIC, ZNF492, BDKRB2, M6PR, STAP2, CYP4A11, SGK1, TTC29, IFRD1, PXMP2, TRAF1, SIRT4,
GNL3, OTUD5, OR9A4, PNLIP, EID2B, ZFP14, ADGRF1, PF4V1, PRDM1, ZNF256, ELOA, CSP2, SRD5A1, DENND4A, NSUN2, LRRC74B, ASB18, HPSE2, NRK, TM2D1, PLAAT1, CYP4B1, MS4A6E, RNF32, PRKAA1,
GPR87, TUBB, TRIM37, NUDC, IDH1, RPS27A, TNN, MTOR, UNC13D, PIGF, RPS14, PLPP2, GTF3C1, ADO, NEK1, COMMD8, KATNIP, JAML, ADAP2, TEFM, CS, TNFAIP1, IFT20, H2BW2, TMIGD3

Link: https://ncbi.nlm.nih.gov/gene/2299
